Drugs and their targets in the Therapeutic Target Database (DSigDB)
Organism: Homo sapiens
Each line gives the genes, then the name.

inhibitor of HTR3A -> CHEMBL596256
antagonist of HTR3A; drug s of HTR3A -> Lerisetron
antagonist of HTR3A; drug s of HTR3A -> dolasetron
antagonist of OPRL1, HTR3A; drug s of HTR3A -> J-113397
inhibitor of HTR3A -> Iminodibenzyl
inhibitor of HTR3A -> CHEMBL468498
inhibitor of HTR3A -> CHEMBL593963
inhibitor of HTR3A -> CHEMBL611082
antagonist of HTR3A -> AGN-PC-048OML
antagonist of HTR3A; drug s of HTR3A -> UNII-3J8P56R04P
antagonist of HTR3A -> Azasetron
antagonist of HTR3A; drug s of HTR3A -> Onicit
inhibitor of HTR3A, CHRNA7, CHRFAM7A -> CHEMBL403858
inhibitor of HTR3A, CHRNA7, CHRFAM7A -> CP-810123
antagonist of HTR3B; drug s of HTR3B -> Cilansetron
inhibitor of HTR3B, ADORA3, HTR3A -> BEMESETRON
inhibitor of HTR3B, HRH3, HTR3A -> 2-(4-methylpiperazin-1-yl)quinoline
inhibitor of HTR3B, HTR3A -> 2-(4-benzylpiperazino)-1,3-benzothiazole
inhibitor of HTR3B, HTR3A -> CHEMBL289060
inhibitor of HTR3B, HTR3A -> CHEMBL285999
inhibitor of HTR3B, HTR3A -> CHEMBL558226
inhibitor of HTR3B, HTR3A -> SC-53116
inhibitor of HTR3B, HTR3A -> Brl-24682
inhibitor of HTR3B, HTR3A -> CHEMBL43193
inhibitor of HTR3B, HTR4, HTR3A -> ML 10302
inhibitor of HTR3B, HTR5A, HTR3A -> Zacopride
agonist of HTR4; drug s of HTR4 -> Pumosetrag
multitarget of JAK2; inhibitor of JAK2; drug s of JAK2; antagonist of HTR4 -> Piboserod
agonist of HTR4 -> 191023-43-5
antagonist of HTR4 -> 1-Piperidinylethyl-1H-indole-3-carboxylate hydrochloride
agonist of HTR4 -> AC1NUPCX
agonist of HTR4 -> Mosapride
inhibitor of HTR4 -> SB207710
agonist of HTR4 -> 866933-46-2
agonist of HTR4 -> Prucalopride
antagonist of HTR4 -> Piboserod hydrochloride
agonist of HTR4; drug s of HTR4 -> cisapride
inhibitor of HTR4 -> GR 113808
agonist of HTR4; drug s of HTR4 -> Tegaserod
inhibitor of HTR3B, HTR3A; antagonist of HTR4 -> SDZ 205-557
